# C19orf53

Organism: Homo sapiens
Source: miEAA, NPInter mature

microRNAs (11):
- hsa-miR-1236-3p
- hsa-miR-139-3p
- hsa-miR-17-3p
- hsa-miR-181a-2-3p
- hsa-miR-3065-3p
- hsa-miR-378a-3p
- hsa-miR-4278
- hsa-miR-500a-3p
- hsa-miR-608
- hsa-miR-637
- hsa-miR-877-3p
